Organism: Homo sapiens
Source: miEAA, miRTarBase mature

microRNAs (2):
- hsa-miR-122-5p
- hsa-miR-335-5p

microRNA set: ART3
